formate-tetrahydrofolate ligase activity
Dictyostelium discoideum, Gene Ontology annotations

Catalysis of the reaction: ATP + formate + tetrahydrofolate = ADP + phosphate + 10-formyltetrahydrofolate.

Identifier: GO:0004329
Synonyms: 10-formyl-THF synthetase activity
Parent terms: is a ligase activity, forming carbon-nitrogen bonds
Aspect: molecular function
Evidence codes: IEA electronic annotation

Genes annotated directly (1):
- fthS (formate-dihydrofolate ligase): enables, IEA
